Set: acetylcholine transport (GO:0015870)
Species: Caenorhabditis elegans
Database: WormEnrichr library GO Biological Process AutoRIF Predicted zscore
Set type: genes predicted for the term from their co-expression with genes already linked to it

Genes (200):
sng-1, F20D6.8, gpa-7, sipa-1, amt-3, flp-18, F54E4.3, aex-3, ckr-2, twk-43, cha-1, nssp-60, clip-1, nrx-1, unc-13, npr-7, nca-2, rpy-1, ilcr-1, Y54G2A.26, cah-6, unc-64, pdf-1, F19C6.3, abts-3,
egl-21, lim-9, sue-1, srsy-2, tag-180, T28D6.5, F54G2.1, npr-2, H10E21.5, unc-7, ubc-17, drn-1, rbf-1, nanp-1, cest-19, dop-1, pdfr-1, cal-4, lgc-39, jnk-1, cpna-5, pde-3, glb-25, gar-2, unc-2,
npr-3, plc-1, apt-9, syd-1, pde-4, glc-3, cho-1, exp-2, rimb-1, prhg-1, unc-25, C26D10.6, tyra-3, nlp-8, ncx-4, F25E5.16, kvs-3, trk-1, unc-1, aexr-3, tpa-1, dgk-1, ptl-1, tbc-16, nep-26,
arcp-1, dmsr-8, unc-58, VM106R.1, gnrr-4, frm-8, lge-1, ckr-1, inx-1, dmsr-1, C06E7.2, unc-10, K09E9.4, tbc-8, unc-79, eat-4, nlp-14, nep-21, glr-5, cah-2, glb-24, C29H12.6, npr-18, unc-80, C03H5.6,
pll-1, snt-3, zig-5, acy-2, dyn-1, pde-1, sto-6, seb-3, avr-14, unc-14, lgc-46, cdka-1, unc-103, unc-77, sad-1, nlp-18, flp-9, cab-1, sul-2, nep-11, unc-36, aex-6, unc-17, sol-1, nhr-1,
unc-41, kin-1, madd-4, dgk-5, dop-5, F20A1.4, tom-1, flp-1, H01G02.3, ZK265.7, ccb-1, F28E10.1, gpcp-1, twk-17, qui-1, mgl-3, unc-9, F10E7.9, ssr-2, jip-1, F32B5.7, unc-104, gar-1, egl-2, ZC581.9,
nssp-70, mec-1, kin-2, mfsd-6, slo-2, pghm-1, daf-5, marc-5, sbt-1, nlp-13, lec-3, DH11.5, npr-16, T12A7.2, cmk-1, F54C9.7, tax-6, fmil-1, lgc-58, rhgf-1, unc-43, aat-5, dop-2, rgs-6, ceh-24,
shl-1, gbb-1, frpr-9, bug-1, pitp-1, snt-1, unc-18, lgc-56, K05F1.6, F21D12.3, kcnl-1, arrd-17, daf-37, rab-3, gbb-2, W05H12.1, lev-10, nrsn-1, mpz-1, clh-2, frm-3, crf-1, trp-2, ida-1, snt-4
